Organism: Homo sapiens
Source: Probes & Drugs

Targets (4):
- FXYD2 (FXYD domain containing ion transport regulator 2): antagonist
- MTR (5-methyltetrahydrofolate-homocysteine methyltransferase): antagonist
- REP: biochemical pActivity 5.62
- SLC7A11 (solute carrier family 7 member 11): antagonist

Compound: THIMEROSAL
